Organism: Homo sapiens
Source: miEAA, miRPathDB GO Biological process mature

microRNAs (15):
hsa-miR-101-3p, hsa-miR-126-3p, hsa-miR-130a-3p, hsa-miR-135a-5p, hsa-miR-152-3p, hsa-miR-155-5p, hsa-miR-199a-5p, hsa-miR-19a-3p, hsa-miR-19b-3p, hsa-miR-203a-3p, hsa-miR-205-5p, hsa-miR-21-5p, hsa-miR-23b-3p, hsa-miR-29b-3p, hsa-miR-451a

microRNA set: glycerophospholipid metabolic process
